prostate adenocarcinoma
Xenopus laevis, Alliance of Genome Resources disease annotations

A prostate carcinoma that derives from epithelial cells of glandular origin.

Identifier: DOID:2526
Synonyms: adenocarcinoma of prostate; prostatic adenocarcinoma
Parent terms: is a prostate carcinoma; is a adenocarcinoma
Evidence codes: IEA electronic annotation

Associated genes (57):
- rela.L (RELA proto-oncogene, NF-kB subunit L homeolog): marker via orthology, IEA based on RELA (Hsa)
- adipoq.S (adiponectin, C1Q and collagen domain containing S homeolog): implicated via orthology, IEA based on ADIPOQ (Hsa)
- ilk.L (integrin linked kinase L homeolog): marker via orthology, IEA based on ILK (Hsa)
- akt1.L (AKT serine/threonine kinase 1 L homeolog): implicated via orthology, IEA based on AKT1 (Hsa)
- pdgfra.L (platelet derived growth factor receptor alpha L homeolog): marker via orthology, IEA based on PDGFRA (Hsa)
- jun.S (jun proto-oncogene S homeolog): marker via orthology, IEA based on JUN (Hsa)
- braf.L (B-Raf proto-oncogene, serine/threonine kinase L homeolog): implicated via orthology, IEA based on BRAF (Hsa)
- adipoq.L (adiponectin, C1Q and collagen domain containing L homeolog): implicated via orthology, IEA based on ADIPOQ (Hsa)
- ccnb1.L (cyclin B1 L homeolog): marker via orthology, IEA based on CCNB1 (Hsa)
- nfkbia.S (NFKB inhibitor alpha S homeolog): marker via orthology, IEA based on NFKBIA (Hsa)
- ar.L (androgen receptor L homeolog): implicated via orthology, IEA based on AR (Hsa)
- igf1r.S (insulin like growth factor 1 receptor S homeolog): implicated via orthology, IEA based on IGF1R (Hsa)
- grb2.S (growth factor receptor bound protein 2 S homeolog): implicated via orthology, IEA based on GRB2 (Hsa)
- cd9.S (CD9 protein S homeolog): implicated via orthology, IEA based on CD9 (Hsa)
- igf1r.L (insulin like growth factor 1 receptor L homeolog): implicated via orthology, IEA based on IGF1R (Hsa)
- pdgfa.S (platelet derived growth factor subunit A S homeolog): marker via orthology, IEA based on PDGFA (Hsa)
- ccnb1.2.L (cyclin B1 gene 2 L homeolog): marker via orthology, IEA based on CCNB1 (Hsa)
- nfkbia.L (NFKB inhibitor alpha L homeolog): marker via orthology, IEA based on NFKBIA (Hsa)
- pam.S (peptidylglycine alpha-amidating monooxygenase S homeolog): marker via orthology, IEA based on PAM (Hsa)
- jun.L (jun proto-oncogene L homeolog): marker via orthology, IEA based on JUN (Hsa)
- bin1.S (bridging integrator 1 S homeolog): implicated via orthology, IEA based on BIN1 (Hsa)
- ikbkb.L (inhibitor of kappa light polypeptide gene enhancer in B-cells, kinase beta L homeolog): implicated via orthology, IEA based on IKBKB (Hsa)
- kdr.S (kinase insert domain receptor S homeolog): marker via orthology, IEA based on KDR (Hsa)
- raf1.L (Raf-1 proto-oncogene, serine/threonine kinase L homeolog): implicated via orthology, IEA based on RAF1 (Hsa)
- ncoa2.L (nuclear receptor coactivator 2 L homeolog): implicated via orthology, IEA based on NCOA2 (Hsa)
- adipor1.L (adiponectin receptor 1 L homeolog): implicated via orthology, IEA based on ADIPOR1 (Hsa)
- stat1.S (signal transducer and activator of transcription 1 S homeolog): implicated via orthology, IEA based on STAT1 (Hsa)
- creb3l4.L (cAMP responsive element binding protein 3-like 4 L homeolog): marker via orthology, IEA based on CREB3L4 (Hsa)
- akt2.S (v-akt murine thymoma viral oncogene homolog 2 S homeolog): implicated via orthology, IEA based on AKT2 (Hsa)
- myc.S (MYC proto-oncogene, bHLH transcription factor S homeolog): implicated via orthology, IEA based on MYC (Hsa)
- ilk.S (integrin linked kinase S homeolog): marker via orthology, IEA based on ILK (Hsa)
- akt2.L (v-akt murine thymoma viral oncogene homolog 2 L homeolog): implicated via orthology, IEA based on AKT2 (Hsa)
- insr.L (insulin receptor L homeolog): implicated via orthology, IEA based on INSR (Hsa)
- pik3cb.L (phosphatidylinositol-4,5-bisphosphate 3-kinase catalytic subunit beta L homeolog): implicated via orthology, IEA based on PIK3CB (Hsa)
- fgf2.L (fibroblast growth factor 2 L homeolog): implicated via orthology, IEA based on FGF2 (Hsa)
- adipor1.S (adiponectin receptor 1 S homeolog): implicated via orthology, IEA based on ADIPOR1 (Hsa)
- stat1.L (signal transducer and activator of transcription 1 L homeolog): implicated via orthology, IEA based on STAT1 (Hsa)
- pik3cb.S (phosphatidylinositol-4,5-bisphosphate 3-kinase catalytic subunit beta S homeolog): implicated via orthology, IEA based on PIK3CB (Hsa)
- pdgfa.L (platelet derived growth factor subunit A L homeolog): marker via orthology, IEA based on PDGFA (Hsa)
- pdgfra.S (platelet derived growth factor receptor alpha S homeolog): marker via orthology, IEA based on PDGFRA (Hsa)
- ncoa2.S (nuclear receptor coactivator 2 S homeolog): implicated via orthology, IEA based on NCOA2 (Hsa)
- ccnb1.S (cyclin B1 S homeolog): marker via orthology, IEA based on CCNB1 (Hsa)
- insr.S (insulin receptor S homeolog): implicated via orthology, IEA based on INSR (Hsa)
- kdr.L (kinase insert domain receptor L homeolog): marker via orthology, IEA based on KDR (Hsa)
- bin1.L (bridging integrator 1 L homeolog): implicated via orthology, IEA based on BIN1 (Hsa)
- mapk1.L (mitogen-activated protein kinase 1 L homeolog): implicated via orthology, IEA based on MAPK1 (Hsa)
- grb2.L (growth factor receptor bound protein 2 L homeolog): implicated via orthology, IEA based on GRB2 (Hsa)
- creb3l4.S (cAMP responsive element binding protein 3-like 4 S homeolog): marker via orthology, IEA based on CREB3L4 (Hsa)
- pam.L (peptidylglycine alpha-amidating monooxygenase L homeolog): marker via orthology, IEA based on PAM (Hsa)
- braf.S (B-Raf proto-oncogene, serine/threonine kinase S homeolog): implicated via orthology, IEA based on BRAF (Hsa)
- fgf2.S (fibroblast growth factor 2 S homeolog): implicated via orthology, IEA based on FGF2 (Hsa)
- ccnb1.2.S (cyclin B1 gene 2 S homeolog): marker via orthology, IEA based on CCNB1 (Hsa)
- myc.L (MYC proto-oncogene, bHLH transcription factor L homeolog): implicated via orthology, IEA based on MYC (Hsa)
- mapk1.S (mitogen-activated protein kinase 1 S homeolog): implicated via orthology, IEA based on MAPK1 (Hsa)
- rela.S (RELA proto-oncogene, NF-kB subunit S homeolog): marker via orthology, IEA based on RELA (Hsa)
- raf1.S (Raf-1 proto-oncogene, serine/threonine kinase S homeolog): implicated via orthology, IEA based on RAF1 (Hsa)
- akt1.S (AKT serine/threonine kinase 1 S homeolog): implicated via orthology, IEA based on AKT1 (Hsa)
